Regulatory T(Treg) cell, Endometrium
Homo sapiens, CellMarker 2.0

Cell Ontology: CL:0000815
Papers: Characterisation of peri-implantation endometrial Treg and identification of an altered phenotype in recurrent pregnancy loss. Mucosal immunology 2021 (PMID 34552206)
Tissue: Endometrium
Condition: normal

Marker genes (8):
- CXCR6 (C-X-C motif chemokine receptor 6): experiment (PMID 34552206)
- FOXP3 (forkhead box P3): experiment (PMID 34552206)
- ICOS (inducible T cell costimulator): experiment (PMID 34552206)
- IL2RA (interleukin 2 receptor subunit alpha): reported as CD25; experiment (PMID 34552206)
- IL7R (interleukin 7 receptor): reported as CD127; experiment (PMID 34552206)
- TNFSRF18: experiment (PMID 34552206)
- TNFSRF4: experiment (PMID 34552206)
- TNFSRF9: experiment (PMID 34552206)
